# Human adenovirus 36 DBP

Organism: Homo sapiens
Source: Enrichr library Virus-Host PPI P-HIPSTer 2020
Set type: human proteins that interact, or are predicted to interact, with a virus or viral protein
Resource: http://phipster.org/

Genes (30):
H2AC7 CDK2 CDC23 YWHAQ APP CSNK2A1 HLA-C SRC PRPF40A YWHAB YWHAG CHERP NPM1 UBD H2AC4 SFN AFMID YWHAZ STAT1 YWHAE FN1 BAG3 YWHAH TCERG1 EP300
H2BC21 GRB2 UBC H4C1 CTNNB1
